# coronary vein morphogenesis

Organism: Mus musculus
Source: Gene Ontology annotations
Aspect: biological process
Evidence codes: IMP mutant phenotype

The process in which the anatomical structures of veins of the heart are generated and organized.

Genes annotated directly (2):
- Vegfa (vascular endothelial growth factor A): involved in, IMP PMID:18093989
- Notch1 (notch 1): involved in, IMP PMID:21311046

Identifier: GO:0003169
Parent terms: is a venous blood vessel morphogenesis; is a coronary vasculature morphogenesis
